# IRF3_ENCODE

Organism: Homo sapiens
Source: Enrichr library ENCODE and ChEA Consensus TFs from ChIP-X
Set type: target genes near binding peaks of a transcription factor in ChIP experiments

Genes (663):
AAMP AARS1 ABCA11P ABCA7 ABCB8 ABHD17B ABHD2 ACAP2 ACAP3 ACAT2 ACOT8 ACTL6A ACTMAP ACTR1A ACYP1 ADD1 AEN AGFG2 AGPAT1 AGPAT5 AIMP2 AKAP8L AKTIP ALDH6A1 ALKBH7
AMN1 ANAPC15 ANKHD1 ANKHD1-EIF4EBP3 ANKRD11 ANKRD16 ANKRD27 ANKRD30BL ANKRD39 ANKRD54 ANKZF1 ANP32E AP2A1 AP5Z1 ARAF ARHGAP19 ARHGAP19-SLIT1 ARID3A ARID4A ARID4B ARL16 ARL4A ARL6IP6 ARMH1 ARVCF
ASF1B ATF7 ATG9A ATP5F1B ATP5IF1 ATP5MC1 ATP5PD AURKA AZIN1 B4GALT5 BABAM1 BAZ1B BCAS3 BCL2L1 BIVM BLM BLOC1S3 BMAL1 BMF BORA BORCS6 BPGM BTD BUB1 BUB3
C12orf60 C22orf39 C2orf42 C5orf22 C9orf85 CALR CAMTA1 CBLB CBX5 CCDC106 CCDC137 CCDC61 CCNG1 CCNL2 CCT7 CDC23 CDC6 CDCA2 CDCA3 CDK19 CDK2AP2 CDK5RAP3 CDKN3 CDR2 CENPA
CENPM CEP131 CEP164 CEP68 CEP89 CHAF1A CHCHD2 CHCHD6 CHD6 CHD8 CHLSN CKAP2L CKS1B CNOT1 CNOT3 CNPY3 COPE COPZ1 COQ7 COQ8A COX6B1 CREB3L2 CREB3L3 CREB3L4 CREBRF
CSTF1 CTPS1 CYB5B CYB5R5 CYLD CYTH2 DAZAP2 DCAF11 DCAF15 DCAF7 DCAKD DCTN4 DCTPP1 DCUN1D4 DDA1 DDOST DDX39A DDX49 DDX50 DDX54 DGCR8 DLGAP5 DNAAF3 DNAJB11 DNAJB5
DNAJC27 DNAJC27-AS1 DNM2 DOLPP1 DRC10 DRC3 DROSHA DUSP10 E2F3 E2F4 EEF1D EFNB2 EIF2AK3 EIF3F EIF4A1 EIF5 ELMO2 ELP4 EMC9 ENSA EPM2AIP1 ERCC2 ERG28 ETV5 EVI5L
EWSR1 EXOC3L1 EXOC4 FAAP24 FAM111B FAM161A FANCF FBH1 FBXO24 FBXO5 FDFT1 FDXR FER FKBP14 FLAD1 FNBP4 FOXK2 FRYL FYN FZD1 G3BP1 GATAD2A GATAD2B GBA1LP GBF1
GET3 GGCT GGPS1 GIPC1 GLCCI1 GLO1 GLRX5 GNA12 GOLGB1 GOLPH3L GOLT1B GOT1 GPR108 GPR137C GRK6 GSK3B GTF2E1 GTF3C5 GTPBP1 GYS1 H2AC15 H2AC4 H2AC6 H2AC7 H2AC8
H2AJ H2AZ2 H2BC15 H2BC3 H2BC4 H2BC7 H2BC8 H3-3B H3C2 H3C3 H3C4 HACL1 HAPSTR1 HBP1 HDAC4 HDGFL2 HEXIM2 HGS HIBADH HINT2 HLTF HMGB2 HMGCS1 HNRNPA1 HNRNPA1P10
HNRNPC HNRNPR HNRNPUL1 HOMEZ HRAS HSP90B1 HSPA5 HSPB6 HYCC1 IARS1 IBTK ID2 IER5L IFT140 IMMP1L INCENP ING1 INTS3 INTS4 IP6K1 ISOC2 IVD JARID2 JPT1 JPT2
JUP KANSL2 KAT6B KAT7 KATNB1 KCNAB2 KCTD2 KCTD9 KDM4B KHSRP KIAA0319L KIF1B KIF24 KLF5 KLF6 KLHDC10 KMT5A KMT5C KNTC1 KPNB1 LAPTM4A LCA5 LENG1 LIN37 LIN52
LMAN2 LMBR1L LOC100129518 LOC100129917 LOC100133315 LOC100289561 LOC100507217 LOC100507373 LOC100630923 LOC148413 LOC339874 LOC391322 LOC440600 LOC644656 LOC730101 LRCH4 LRRC45 LRRC56 MACO1 MAF1 MANF MAP3K11 MAP3K3 MARCHF2 MATCAP1
MCM3 MCM5 MDC1 MEAK7 MED19 MED24 MED29 MEGF9 MIR1282 MIR22HG MIR3651 MIR3652 MIR4258 MIR4479 MIR638 MIR658 MLH1 MMAB MON1B MPND MPV17L2 MROH8 MRPL18 MRPL28 MRPL37
MSANTD4 MSMO1 MTFP1 MTFR2 MTHFD2 MTMR12 MTMR4 MTOR MVK MXD1 MXD4 MYH10 MYH9 MZT1 NAIF1 NARF NBR1 NCDN NCOA2 NDUFAF8 NEMP1 NF2 NFATC2IP NFE2L1 NFIA
NFKBIB NFYA NGDN NIPAL3 NLK NMT1 NPHP4 NR3C2 NT5C2 NUBP2 NUDC NUDT16 NUDT2 NUMB NXT1 OARD1 OGFOD2 OIP5-AS1 OLMALINC OPA3 ORC2 ORC6 ORMDL2 OSBP OSBPL2
OTUB2 OXLD1 P4HB PABPN1 PAF1 PANK2 PARP3 PCF11 PCLAF PCNX3 PDE6D PDP2 PDXP PER2 PET100 PGD PGP PHF20 PHPT1 PHTF2 PI4K2A PIP4P1 PLCL1 PLEKHA8 PMS2
PNKD PNN PNPO PODNL1 POGLUT2 PPM1B PPM1K PPP1R3F PPP3CB PRADC1 PRDM10 PRDM10-DT PRKACA PRMT1 PROSER3 PRPF40A PRR11 PSMA3-AS1 PSMB3 PSME3IP1 PTBP1 PUSL1 PWWP2A QPCTL R3HDM1
RAB11B RAB3A RAB40B RAB4B RAB4B-EGLN2 RAB5B RAB8A RABL3 RAD51B RAD54L RAP2A RBM15 RBM27 RBM4 RBM42 RBX1 RCL1 RECQL RELA RFWD3 RFX1 RGS9BP RHBDD3 RITA1 RNF121
RNF13 RNF181 RNF34 RNF5P1 RNF6 ROCK1P1 ROGDI RPL18A RPLP0 RPN2 RPS6KA5 RRBP1 RRM2 RRP9 RSPRY1 RSRC2 RTN4 RTRAF RUMY4 RUVBL1 RUVBL2 RWDD1 SACK1D SAP30L SARNP
SAXO6 SCAI SCAND2P SCARNA13 SDF2L1 SEL1L SERF2-C15ORF63 SERTAD1 SFPQ SFXN5 SH3GL1 SHARPIN SHC1 SIN3A SIRT2 SKA2 SLC25A19 SLC25A25 SLC25A28 SLC25A42 SLC26A2 SLC2A8 SLC39A1 SMIM7 SNHG10
SNORA50C SNORA84 SNORD104 SNORD59A SNORD60 SNRPA SNRPD2 SNX15 SOCS5 SORT1 SP1 SP2 SPAG7 SPC24 SPC25 SPRYD3 SPSB3 SPTLC2 SRSF6 STARD7 STIL STIP1 STK40 STPG1 STRA13
STT3A STX5 STXBP5 SUFU SWSAP1 SYVN1 TARS2 TBC1D10B TBCCD1 TCERG1 TCF3 TCP1 TDRKH TEDC1 TENT5B TEPSIN TESK2 THAP8 TICRR TIGD5 TLE6 TMEM160 TMEM161A TMEM256 TMEM256-PLSCR3
TMEM38A TMEM45A TMEM53 TMEM60 TMEM94 TMX2 TMX2-CTNND1 TNRC6B TOM1 TOM1L2 TOMM40 TOMM40L TOP2A TPCN1 TPRA1 TPRN TPX2 TRAF2 TRAF7 TRAFD1 TRAPPC6A TRIP10 TTBK2 TTC41P TTLL5
TUBB4B TXNDC16 TYK2 UBALD2 UBE2C UBE2I UBP1 UBR1 UGP2 ULK4 UNG USF3 USP1 USP16 USP42 USP5 UVRAG VCP VPS35 WASF2 WBP1 WBP11 WDCP WDR62 WDR81
WDR89 WHAMM XAB2 XPO1 XRCC3 YBX1 YIF1A YIPF4 YJU2 YPEL2 ZBTB20 ZBTB3 ZBTB5 ZDHHC5 ZFYVE21 ZMYM2 ZMYM5 ZNF101 ZNF143 ZNF211 ZNF436 ZNF436-AS1 ZNF519 ZNF555 ZNF564
ZNF574 ZNF687 ZNF689 ZNF691 ZNF695 ZNF714 ZNF77 ZNF775 ZRANB3 ZSCAN20 ZSWIM1 ZSWIM3 ZSWIM4
